GO term: TRAMP complex
Species: Canis lupus familiaris
Database: Gene Ontology annotations
Description: A multiprotein complex having distributive polyadenylation activity of a variety of RNA substrates including hypomodified and incorrectly folded tRNAs, pre-snRNAs, pre-snoRNAs, incorrectly spliced or processed pre-mRNAs, cryptic unstable transcripts (CUTs), pre-rRNAs and rRNA fragments released as part of rRNA processing. In S. cerevisiae, the complex consists of either Pap2 (also known as Trf4) or Trf5, Air1 or Air2, and Mtr4, and is involved in RNA 3'-end processing and in RNA surveillance and quality control.
Identifier: GO:0031499
Parent terms: is a nuclear protein-containing complex
Aspect: cellular component
Evidence codes: IBA biological aspect of ancestor; IEA electronic annotation

Genes annotated directly (5):
- TENT4A (terminal nucleotidyltransferase 4A): part of, IBA; IEA
- ZCCHC8 (zinc finger CCHC-type containing 8): part of, IEA
- TENT4B (terminal nucleotidyltransferase 4B): part of, IEA
- MTREX (Mtr4 exosome RNA helicase): part of, IBA; IEA
- ZCCHC7 (zinc finger CCHC-type containing 7): part of, IBA; IEA
